Organism: Homo sapiens
Source: Harmonizome dataset HMDB Metabolites of Enzymes
Set type: metabolite
Association: protein-metabolite associations by manual literature curation
Measurement: association by literature curation

Genes (34):
CES1, PLB1, MOGAT2, LPL, APOA5, APOE, LIPA, LIPF, CPT1B, LIPE, MOGAT3, CD36, P4HB, PNLIPRP2, PNPLA4, CETP, PNLIP, MTTP, LIPC, CPT1A, MOGAT1, LIPG, APOC3, SLC27A1, APOB,
APOA1, APOA4, MGLL, CEL, DGAT2, PNLIPRP1, PNPLA3, CPT2, DGAT1

Gene list: TG(15:0/18:3(9Z,12Z,15Z)/18:3(9Z,12Z,15Z))
Link: http://www.hmdb.ca/metabolites/HMDB43649
